# TG(20:2n6/20:5(5Z,8Z,11Z,14Z,17Z)/22:5(7Z,10Z,13Z,16Z,19Z))

Organism: Homo sapiens
Source: Harmonizome dataset HMDB Metabolites of Enzymes
Set type: metabolite
Association: protein-metabolite associations by manual literature curation
Measurement: association by literature curation

Genes (34):
APOA1, APOA4, APOA5, APOB, APOC3, APOE, CD36, CEL, CES1, CETP, CPT1A, CPT1B, CPT2, DGAT1, DGAT2, LIPA, LIPC, LIPE, LIPF, LIPG, LPL, MGLL, MOGAT1, MOGAT2, MOGAT3,
MTTP, P4HB, PLB1, PNLIP, PNLIPRP1, PNLIPRP2, PNPLA3, PNPLA4, SLC27A1

Link: http://www.hmdb.ca/metabolites/HMDB53612
